microRNA set: Rectal Neoplasms
Species: Homo sapiens
Database: miEAA, miRWalk Diseases mature

microRNAs (1):
- hsa-miR-21-5p
